# Intracellular Signalling Through FSH Receptor and Follicle Stimulating Hormone

Organism: Rattus norvegicus
Source: PathWhiz, Enrichment Map gene sets
Note: members projected from human orthologs

Genes (9):
- Adcy2 (adenylate cyclase 2)
- Cga (glycoprotein hormones, alpha polypeptide)
- Creb1 (cAMP responsive element binding protein 1)
- Fshr (follicle stimulating hormone receptor)
- Gnb1 (G protein subunit beta 1)
- Gng12 (G protein subunit gamma 12)
- Gngt1 (G protein subunit gamma transducin 1)
- Ppp1ca (protein phosphatase 1 catalytic subunit alpha)
- Prkacb (protein kinase cAMP-activated catalytic subunit beta)

Identifier: PW000448
